# regulation of monoatomic anion transport

Organism: Gallus gallus
Source: Gene Ontology annotations
Aspect: biological process
Evidence codes: IEA electronic annotation

Any process that modulates the frequency, rate or extent of the directed movement of anions, atoms or small molecules with a net negative charge into, out of or within a cell, or between cells, by means of some agent such as a transporter or pore.

Genes annotated directly (1):
- STC1 (stanniocalcin 1): involved in, IEA

Further genes annotated to more specific terms (3):
ABCB1LA, ATP8B1, GABRE

Identifier: GO:0044070
Parent terms: is a regulation of monoatomic ion transport
Regulates: regulates monoatomic anion transport
Child terms with annotated genes: negative regulation of monoatomic anion transport (1); regulation of chloride transport (3)
